GO term: iron-sulfur cluster chaperone activity
Species: Drosophila melanogaster
Database: Gene Ontology annotations
Description: Binding to an iron-sulfur cluster and delivering it to an acceptor molecule.
Identifier: GO:0140132
Synonyms: iron-sulfur cluster carrier activity
Parent terms: is a metallochaperone activity
Aspect: molecular function
Evidence codes: ISS sequence or structural similarity; NAS non-traceable author statement

Genes annotated directly (5):
- galla-2 (galla-2): contributes to, NAS (part of [4Fe-4S] cluster assembly; occurs in cytosol; has output Fe4S4 iron-sulfur cluster) PMID:29491838
- IscU (Iron-sulfur cluster assembly enzyme): enables, ISS
- Mms19 (Mms19): contributes to, NAS (part of [4Fe-4S] cluster assembly; occurs in cytosol; has output Fe4S4 iron-sulfur cluster) PMID:29491838
- Ciao1 (Ciao1): contributes to, NAS (part of [4Fe-4S] cluster assembly; occurs in cytosol; has output Fe4S4 iron-sulfur cluster) PMID:29491838
- CG17683 (uncharacterized protein): contributes to, NAS (part of [4Fe-4S] cluster assembly; occurs in cytosol; has output Fe4S4 iron-sulfur cluster) PMID:29491838
